heme transmembrane transport
Arabidopsis thaliana, Gene Ontology annotations

The process in which heme, any compound of iron complexed in a porphyrin (tetrapyrrole) ring, is transported from one side of a membrane to the other by means of some agent such as a transporter or pore.

Identifier: GO:0035351
Synonyms: heme membrane transport
Parent terms: is a heme transport; is a iron ion transmembrane transport
Aspect: biological process
Evidence codes: IEA electronic annotation

Genes annotated directly (1):
- ABCI1 (non-intrinsic ABC protein 10): involved in, IEA
